positive regulation of immune complex clearance by monocytes and macrophages
Sus scrofa, Gene Ontology annotations

Any process that increases the rate, frequency, or extent of the process of immune complex clearance by monocytes or macrophages.

Identifier: GO:0090265
Parent terms: is a positive regulation of immune effector process; is a regulation of immune complex clearance by monocytes and macrophages
Regulates: positively regulates immune complex clearance by monocytes and macrophages
Aspect: biological process
Evidence codes: IEA electronic annotation

Genes annotated directly (2):
- CCR2 (C-C motif chemokine receptor 2): involved in, IEA
- PLA2G5 (phospholipase A2 group V): involved in, IEA
